# negative regulation of D-glucose transmembrane transport

Organism: Rattus norvegicus
Source: Gene Ontology annotations
Aspect: biological process
Evidence codes: IEA electronic annotation; ISO sequence orthology; ISS sequence or structural similarity

Any process that decreases the frequency, rate or extent of glucose transport across a membrane. Glucose transport is the directed movement of the hexose monosaccharide glucose into, out of or within a cell, or between cells, by means of some agent such as a transporter or pore.

Genes annotated directly (5):
- Ctnnd1 (catenin delta 1): involved in, ISO
- Fabp5 (fatty acid binding protein 5): acts upstream of or within, ISO
- Il1b (interleukin 1 beta): involved in, ISO
- Inpp5k (inositol polyphosphate-5-phosphatase K): involved in, IEA; ISO
- Prkcb (protein kinase C, beta): involved in, ISS; ISO

Further genes annotated to more specific terms (22):
Grb10 Sirt6 Myc Esr1 Ahi1 Tnf Prkca Pid1 Ace Appl2 Pea15 Enpp1 Grk2 Stxbp3 Cers1 Gsk3a Ostn Cartpt Lmbrd1 Lep Upk3b Gdf1

Identifier: GO:0010829
Synonyms: negative regulation of glucose transmembrane transport
Parent terms: is a regulation of D-glucose transmembrane transport; is a negative regulation of transmembrane transport
Regulates: negatively regulates D-glucose transmembrane transport
Child terms with annotated genes: negative regulation of D-glucose import across plasma membrane (22)
